Organism: Homo sapiens
Source: miEAA, GO Annotations indirect mature

microRNAs (186):
hsa-let-7e-5p, hsa-miR-106a-3p, hsa-miR-106a-5p, hsa-miR-106b-5p, hsa-miR-1199-5p, hsa-miR-1207-5p, hsa-miR-122-5p, hsa-miR-1234-3p, hsa-miR-1237-5p, hsa-miR-124-3p, hsa-miR-125b-5p, hsa-miR-1268a, hsa-miR-1268b, hsa-miR-1283, hsa-miR-1286, hsa-miR-1296-3p, hsa-miR-130a-3p, hsa-miR-130b-3p, hsa-miR-1343-3p, hsa-miR-1343-5p, hsa-miR-149-3p, hsa-miR-149-5p, hsa-miR-150-5p, hsa-miR-16-5p, hsa-miR-17-3p,
hsa-miR-17-5p, hsa-miR-1825, hsa-miR-1827, hsa-miR-186-3p, hsa-miR-18a-3p, hsa-miR-1909-3p, hsa-miR-193b-5p, hsa-miR-197-3p, hsa-miR-199a-5p, hsa-miR-199b-5p, hsa-miR-20a-5p, hsa-miR-20b-5p, hsa-miR-2114-3p, hsa-miR-2467-5p, hsa-miR-301a-3p, hsa-miR-301b-3p, hsa-miR-302a-3p, hsa-miR-302b-3p, hsa-miR-302c-3p, hsa-miR-302d-3p, hsa-miR-302e, hsa-miR-3135b, hsa-miR-3150b-3p, hsa-miR-3156-3p, hsa-miR-3159,
hsa-miR-3174, hsa-miR-3184-3p, hsa-miR-3187-3p, hsa-miR-3188, hsa-miR-3200-5p, hsa-miR-320e, hsa-miR-328-5p, hsa-miR-329-3p, hsa-miR-331-3p, hsa-miR-340-5p, hsa-miR-362-3p, hsa-miR-3652, hsa-miR-3666, hsa-miR-3671, hsa-miR-372-3p, hsa-miR-373-3p, hsa-miR-3925-3p, hsa-miR-3926, hsa-miR-3941, hsa-miR-3973, hsa-miR-3975, hsa-miR-4258, hsa-miR-4295, hsa-miR-4301, hsa-miR-4303,
hsa-miR-4323, hsa-miR-4430, hsa-miR-4435, hsa-miR-4447, hsa-miR-4472, hsa-miR-4481, hsa-miR-4488, hsa-miR-4499, hsa-miR-4511, hsa-miR-4530, hsa-miR-454-3p, hsa-miR-4634, hsa-miR-4649-3p, hsa-miR-4689, hsa-miR-4695-3p, hsa-miR-4697-5p, hsa-miR-4701-5p, hsa-miR-4716-3p, hsa-miR-4716-5p, hsa-miR-4719, hsa-miR-4722-5p, hsa-miR-4723-5p, hsa-miR-4728-5p, hsa-miR-4745-5p, hsa-miR-4747-5p,
hsa-miR-4763-3p, hsa-miR-4768-3p, hsa-miR-4781-3p, hsa-miR-4781-5p, hsa-miR-4784, hsa-miR-485-3p, hsa-miR-485-5p, hsa-miR-486-3p, hsa-miR-504-3p, hsa-miR-5196-5p, hsa-miR-519d-3p, hsa-miR-519d-5p, hsa-miR-520a-3p, hsa-miR-520b-3p, hsa-miR-520c-3p, hsa-miR-520d-3p, hsa-miR-520e-3p, hsa-miR-520g-3p, hsa-miR-520h, hsa-miR-526b-3p, hsa-miR-532-3p, hsa-miR-539-3p, hsa-miR-548s, hsa-miR-5698, hsa-miR-580-3p,
hsa-miR-588, hsa-miR-602, hsa-miR-603, hsa-miR-607, hsa-miR-6090, hsa-miR-646, hsa-miR-6510-5p, hsa-miR-652-3p, hsa-miR-6721-5p, hsa-miR-6722-3p, hsa-miR-6736-3p, hsa-miR-6751-3p, hsa-miR-6751-5p, hsa-miR-6752-5p, hsa-miR-6778-3p, hsa-miR-6783-3p, hsa-miR-6785-5p, hsa-miR-6786-5p, hsa-miR-6787-3p, hsa-miR-6794-5p, hsa-miR-6795-5p, hsa-miR-6798-5p, hsa-miR-6803-5p, hsa-miR-6805-5p, hsa-miR-6807-5p,
hsa-miR-6808-5p, hsa-miR-6817-3p, hsa-miR-6823-3p, hsa-miR-6825-5p, hsa-miR-6832-5p, hsa-miR-6835-5p, hsa-miR-6842-5p, hsa-miR-6853-5p, hsa-miR-6857-3p, hsa-miR-6858-5p, hsa-miR-6859-3p, hsa-miR-6870-5p, hsa-miR-6873-3p, hsa-miR-6883-5p, hsa-miR-6884-5p, hsa-miR-6885-5p, hsa-miR-6887-5p, hsa-miR-6893-5p, hsa-miR-6895-3p, hsa-miR-7107-5p, hsa-miR-7109-5p, hsa-miR-711, hsa-miR-7110-3p, hsa-miR-7110-5p, hsa-miR-7111-5p,
hsa-miR-744-5p, hsa-miR-8083, hsa-miR-8485, hsa-miR-873-3p, hsa-miR-921, hsa-miR-92a-2-5p, hsa-miR-92a-3p, hsa-miR-93-5p, hsa-miR-939-5p, hsa-miR-940, hsa-miR-9500

microRNA set: flavin-linked sulfhydryl oxidase activity (GO:0016971)
